GO term: negative regulation of RNA splicing
Species: Canis lupus familiaris
Database: Gene Ontology annotations
Description: Any process that stops, prevents, or reduces the frequency, rate or extent of RNA splicing.
Identifier: GO:0033119
Parent terms: is a negative regulation of gene expression; is a regulation of RNA splicing
Regulates: negatively regulates RNA splicing
Child terms with annotated genes: negative regulation of mRNA splicing, via spliceosome (10)
Aspect: biological process
Evidence codes: IEA electronic annotation

Genes annotated directly: involved in, IEA (7):
A0A8I3MQ85, ANGEL2, PTBP1, PTBP2, PTBP3, RPS13, TMBIM6

Further genes annotated to more specific terms (9):
PCBP4, RBM20, C1QBP, SRSF6, SRSF7, SRSF4, SRSF10, U2AF2, SRSF9
